Organism: Homo sapiens
Source: miEAA, NPInter mature

microRNAs (5):
hsa-miR-125b-5p, hsa-miR-544a, hsa-miR-7-5p, hsa-miR-31-5p, hsa-miR-23b-3p

microRNA set: TINCR
